old growing cell tip
Aspergillus nidulans FGSC A4, Gene Ontology annotations

A cell tip which has existed for at least one complete cell cycle, and at which polarized growth occurs. For example, in fission yeast the cell end that existed prior to cell division grows immediately after division, and contains a distinctive complement of proteins including actin cytoskeletal structures.

Identifier: GO:0035840
Synonyms: old growing cell end
Parent terms: is a growing cell tip
Aspect: cellular component
Evidence codes: IEA electronic annotation

Genes annotated directly (2):
- ANIA_03691 (putative AAA family ATPase): is active in, IEA
- rho2 (putative Rho GTPase Rho 2): is active in, IEA
